GO term: dolichyl pyrophosphate Glc2Man9GlcNAc2 alpha-1,2-glucosyltransferase activity
Species: Arabidopsis thaliana
Database: Gene Ontology annotations
Description: Catalysis of the addition of the third glucose residue to the lipid-linked oligosaccharide precursor for N-linked glycosylation; the transfer of glucose from dolichyl phosphate glucose (Dol-P-Glc) on to the lipid-linked oligosaccharide Glc(2)Man(9)GlcNAc(2)-PP-Dol.
Identifier: GO:0106073
Parent terms: is a dolichyl-phosphate-glucose-glycolipid alpha-glucosyltransferase activity
Aspect: molecular function
Evidence codes: EXP inferred from experiment; IBA biological aspect of ancestor; IEA electronic annotation

Genes annotated directly (1):
- ALG10 (DIE2/ALG10 family): enables, EXP PMID:21707802; IEA; IBA
